Gene set: USP46
Species: Homo sapiens
Database: Harmonizome dataset Pathway Commons Protein-Protein Interactions
Description: ubiquitin specific peptidase 46. Modification of cellular proteins by ubiquitin is an essential regulatory mechanism controlled by the coordinated action of multiple ubiquitin-conjugating and deubiquitinating enzymes. USP46 belongs to a large family of cysteine proteases that function as deubiquitinating enzymes (Quesada et al., 2004 [PubMed 14715245]).[supplied by OMIM, Jun 2009] (NCBI Entrez Gene Database, 64854)
Link: http://www.ncbi.nlm.nih.gov/gene/64854
Set type: interacting protein
Association: protein-protein associations from low-throughput or high-throughput protein-protein interaction data
Measurement: association by data aggregation

Genes (63):
ALB, ALDH9A1, CAPZB, CDC37, CTSB, DCXR, DMWD, EIF2AK4, ERP44, EZR, F7, FKBP5, FLNA, FTSJ1, GALK1, H2AC20, H2BC21, HBB, HNF4A, HSPB1, IDH3A, IQGAP1, MYL6, MYL6B, NDUFA5,
NDUFS2, NHERF1, NHERF2, NPEPPS, NUP155, OAT, ONECUT1, P4HA2, PFKP, PHLPP1, PHLPP2, PJA2, PPP1R9B, PPP5C, RAD51AP1, RBM15, RDX, S100A8, SARS2, SCRIB, SDF2, SET, SNX27, SRM, SUCLG2,
SUGT1, TRMT2A, TSNAX, UBC, USP1, USP12, VARS1, VAT1, WDR20, WDR26, WDR48, WDR77, YWHAH
